# glaucoma

Organism: Drosophila melanogaster
Source: Alliance of Genome Resources disease annotations
Evidence codes: IEA electronic annotation

An eye disease that is characterized by an unstable or a sustained increase in the intraocular pressure which the eye cannot withstand without damage to its structure or impairment of its function.

Associated genes (41):
- Atg6 (Autophagy-related 6): marker via orthology, IEA based on Becn1 (Rno)
- Nmnat (Nicotinamide mononucleotide adenylyltransferase): implicated via orthology, IEA based on Nmnat3 (Rno)
- key (kenny): implicated via orthology, IEA based on OPTN (Hsa)
- Atf-2 (Activating transcription factor-2): marker via orthology, IEA based on Atf2 (Rno)
- Ance (Angiotensin converting enzyme): implicated via orthology, IEA based on Ace2 (Rno)
- emc (extra macrochaetae): marker via orthology, IEA based on ID1 (Hsa)
- CycD (Cyclin D): marker via orthology, IEA based on Ccnd2 (Rno)
- CG9799 (uncharacterized protein): implicated via orthology, IEA based on WDR36 (Hsa)
- CG18746 (uncharacterized protein): marker via orthology, IEA based on Txnip (Rno)
- Trx2 (Thioredoxin 2): marker via orthology, IEA based on Txn1 (Rno)
- Ance-3 (Ance-3): implicated via orthology, IEA based on Ace2 (Rno)
- csw (corkscrew): marker via orthology, IEA based on PTPN11 (Hsa), Ptpn11 (Rno) | implicated via orthology, IEA based on Ptpn11 (Rno)
- rk (rickets): implicated via orthology, IEA based on Lgr4 (Mmu)
- CG10086 (uncharacterized protein): marker via orthology, IEA based on Txnip (Rno)
- CG5013 (uncharacterized protein): implicated via orthology, IEA based on Mettl23 (Mmu)
- Jra (Jun-related antigen): marker via orthology, IEA based on JUN (Hsa)
- exd (extradenticle): marker via orthology, IEA based on PBX1 (Hsa), Pbx1 (Rno)
- AGO1 (Argonaute-1): implicated via orthology, IEA based on AGO2 (Hsa)
- Rgk2 (Rad, Gem/Kir family member 2): marker via orthology, IEA based on Gem (Rno)
- CG7966 (uncharacterized protein): marker via orthology, IEA based on SELENBP1 (Hsa)
- CG6867 (uncharacterized protein): implicated via orthology, IEA based on MYOC (Hsa)
- CG2993 (uncharacterized protein): marker via orthology, IEA based on Txnip (Rno)
- CG18745 (uncharacterized protein): marker via orthology, IEA based on Txnip (Rno)
- Acer (Angiotensin-converting enzyme-related): implicated via orthology, IEA based on Ace2 (Rno)
- eEF2 (eukaryotic translation elongation factor 2): implicated via orthology, IEA based on EEF2 (Hsa)
- Ptx1 (Ptx1): implicated via orthology, IEA based on Pitx2 (Mmu)
- CG18747 (uncharacterized protein): marker via orthology, IEA based on Txnip (Rno)
- Hnf4 (Hepatocyte nuclear factor 4): marker via orthology, IEA based on HNF4A (Hsa)
- Opa1 (Optic atrophy 1): implicated via orthology, IEA based on OPA1 (Hsa)
- CG13473 (uncharacterized protein): marker via orthology, IEA based on Txn1 (Rno)
- HDAC1 (Histone deacetylase 1): marker via orthology, IEA based on HDAC1 (Hsa), Hdac1 (Rno)
- TrxT (Thioredoxin T): marker via orthology, IEA based on Txn1 (Rno)
- CG1105 (uncharacterized protein): marker via orthology, IEA based on Txnip (Rno)
- ref(2)P (refractory to sigma P): marker via orthology, IEA based on Sqstm1 (Rno)
- Spn28Dc (Serpin 28Dc): marker via orthology, IEA based on SERPINE1 (Hsa)
- dap (dacapo): marker via orthology, IEA based on Cdkn1b (Rno)
- Hml (Hemolectin): marker via orthology, IEA based on MUC5AC (Hsa)
- dhd (deadhead): marker via orthology, IEA based on Txn1 (Rno)
- croc (crocodile): implicated via orthology, IEA based on FOXC1 (Hsa)
- CG18748 (uncharacterized protein): marker via orthology, IEA based on Txnip (Rno)
- CG2641 (uncharacterized protein): marker via orthology, IEA based on Txnip (Rno)

Further genes annotated to more specific terms (55):
- CG7560 (uncharacterized protein)
- CG3328 (uncharacterized protein)
- Gs1 (Glutamine synthetase 1)
- Octbeta3R (Octopamine beta3 receptor)
- hth (homothorax)
- Tl (Toll)
- Sod3 (Superoxide dismutase 3)
- Sod1 (Superoxide dismutase 1)
- CG33459 (uncharacterized protein)
- Gycalpha99B (Guanylyl cyclase alpha-subunit at 99B)
- TfAP-2 (Transcription factor AP-2)
- p53 (p53)
- GstT3 (Glutathione S transferase T3)
- Sbf (SET domain binding factor)
- Ndae1 (Na[+]-driven anion exchanger 1)
- DIP-lambda (Dpr-interacting protein lambda)
- Octbeta2R (Octopamine beta2 receptor)
- DIP-beta (Dpr-interacting protein beta)
- Sod2 (Superoxide dismutase 2 (Mn))
- GstT2 (Glutathione S transferase T2)
- mv (mauve)
- toy (twin of eyeless)
- Nos (Nitric oxide synthase)
- spo (spook)
- mr (morula)
- mgl (Megalin)
- Loxl2 (Lysyl oxidase-like 2)
- Cat (Catalase)
- GstT1 (Glutathione S transferase T1)
- Gs2 (Glutamine synthetase 2)
- spok (spookier)
- Ama (Amalgam)
- DIP-gamma (Dpr-interacting protein gamma)
- Tsp (Thrombospondin)
- GstT4 (Glutathione S transferase T4)
- IKKepsilon (I-kappaB kinase epsilon)
- DIP-iota (Dpr-interacting protein iota)
- DIP-alpha (Dpr-interacting protein alpha)
- DIP-epsilon (Dpr-interacting protein epsilon)
- Cdk7 (Cyclin-dependent kinase 7)
- DIP-theta (Dpr-interacting protein theta)
- Hsp60D (Heat shock protein 60D)
- DIP-kappa (Dpr-interacting protein kappa)
- Ogg1 (8-oxoguanine DNA glycosylase)
- DIP-zeta (Dpr-interacting protein zeta)
- Hsp60A (Heat shock protein 60A)
- sax (saxophone)
- Mp (Multiplexin)
- Hsp60B (Heat shock protein 60B)
- Hsp60C (Heat shock protein 60C)
- DIP-eta (Dpr-interacting protein eta)
- CatB (Catalase B)
- Eaat1 (Excitatory amino acid transporter 1)
- Gmd (GDP-mannose 4,6-dehydratase)
- Tehao (tehao)

Identifier: DOID:1686
Synonyms: glaucomas
Parent terms: is a eye disease; is a ocular hypertension
Child terms with annotated genes: primary congenital glaucoma (5); proximal renal tubular acidosis-ocular anomaly syndrome (1); anterior segment dysgenesis 3 (1); anterior segment dysgenesis 4 (1); open-angle glaucoma (50); phacogenic glaucoma (11); angle-closure glaucoma (12); Early-Onset Glaucoma (1)
